Set: mRNA binding (GO:0003729)
Species: Caenorhabditis elegans
Database: WormEnrichr library GO Molecular Function 2018
Set type: genes annotated to a Gene Ontology molecular function

Genes (93):
- ZK632.2 (uncharacterized protein)
- rps-14 (Small ribosomal subunit protein uS11)
- pcf-11 (CID domain-containing protein;Polyadenylation and cleavage factor homolog 11)
- hrpa-2 (RRM domain-containing protein)
- mex-6 (Zinc finger protein mex-6)
- rnp-7 (U1 small nuclear ribonucleoprotein 70 kDa)
- rde-8 (RNase NYN domain-containing protein)
- dcap-1 (mRNA-decapping enzyme 1)
- F38C2.7 (C3H1-type domain-containing protein)
- rps-5 (Small ribosomal subunit protein uS7)
- fbf-1 (Fem-3 mRNA-binding factor 1)
- fbf-2 (Fem-3 mRNA-binding factor 2)
- fog-1 (RRM domain-containing protein)
- luc-7L (LUC7-related splicing factor homolog)
- msi-1 (RNA-binding protein Musashi homolog 1)
- cpf-2 (RRM domain-containing protein)
- unc-75 (RRM domain-containing protein)
- Y116A8C.19 (C3H1-type domain-containing protein)
- T07F10.3 (RRM domain-containing protein)
- ZK973.1 (S1 motif domain-containing protein)
- cpb-2 (Cytoplasmic polyadenylation element-binding protein 2)
- thoc-2 (THO complex subunit 2)
- gld-1 (Female germline-specific tumor suppressor gld-1)
- pie-1 (Pharynx and intestine in excess protein 1)
- etr-1 (RRM domain-containing protein)
- cpb-3 (Cytoplasmic polyadenylation element-binding protein 3)
- eol-1 (Decapping nuclease)
- tdp-1 (Tar DNA-binding protein homolog 1)
- lin-28 (Protein lin-28)
- R05D3.8 (Putative RNA-binding protein R05D3.8)
- thoc-5 (THO complex subunit 5)
- Y47D3A.21 (Density-regulated protein homolog)
- dct-13 (C3H1-type domain-containing protein)
- hrpa-1 (Heterogeneous nuclear ribonucleoprotein A1)
- fox-1 (Sex determination protein fox-1)
- ccch-5 (C3H1-type domain-containing protein)
- exc-7 (RRM domain-containing protein)
- rsp-1 (putative splicing factor, arginine/serine-rich 1)
- rps-26 (Small ribosomal subunit protein eS26)
- edc-3 (DFDF domain-containing protein)
- sup-12 (RRM domain-containing protein)
- Y119D3B.12 (LUC7 related splicing factor homolog;Luc7-like protein 3)
- cdl-1 (Histone RNA hairpin-binding protein)
- C35D6.4 (C3H1-type domain-containing protein)
- gtbp-1 (Ras GTPase-activating protein-binding protein gtbp-1)
- moe-3 (CCCH-type zinc finger protein moe-3)
- cri-3 (Conserved regulator of innate immunity protein 3)
- ncbp-1 (Nuclear cap-binding protein subunit 1)
- mex-5 (Zinc finger protein mex-5)
- spn-4 (RRM domain-containing protein)
- ZK616.1 (RRM domain-containing protein)
- scbp-2 (Ribosomal protein eL8/eL30/eS12/Gadd45 domain-containing protein)
- pab-2 (Polyadenylate-binding protein)
- Y60A9.3 (C3H1-type domain-containing protein)
- cpsf-1 (Cleavage/polyadenylation specificity factor A subunit C-terminal domain-containing protein;putative cleavage and polyadenylation specificity factor subunit 1)
- R06C1.4 (RRM domain-containing protein)
- cpb-1 (Cytoplasmic polyadenylation element-binding protein 1)
- luc-7L3 (Luc7-like protein 3)
- pmlr-1 (FHA domain-containing protein)
- emb-4 (AAA_12 domain-containing protein;DNA2/NAM7 helicase-like C-terminal domain-containing protein;Intron-binding protein aquarius)
- ifg-1 (MIF4G domain-containing protein)
- puf-6 (Pumilio domain-containing protein 6)
- puf-9 (PUM-HD domain-containing protein)
- ZC190.4 (SAM domain-containing protein)
- rpl-35 (Large ribosomal subunit protein uL29)
- sftb-1 (Splicing factor 3B subunit 1 domain-containing protein)
- sut-6 (FHA domain-containing protein)
- ccdc-55 (Nuclear speckle splicing regulatory protein 1 homolog)
- mrps-7 (Small ribosomal subunit protein uS7m)
- mrps-11 (Ribosomal protein S11)
- daz-1 (DAZ protein 1)
- ccch-1 (C3H1-type domain-containing protein)
- sup-26 (RRM domain-containing protein)
- F39B2.3 (15-oxoprostaglandin 13-reductase)
- puf-3 (PUM-HD domain-containing protein)
- suf-1 (Suppressor of forked domain-containing protein)
- gla-3 (C3H1-type domain-containing protein)
- mrpl-13 (Ribosomal protein L13)
- egl-45 (Eukaryotic translation initiation factor 3 subunit A)
- mex-1 (C3H1-type domain-containing protein)
- oma-2 (CCCH-type zinc finger protein oma-2)
- pab-1 (Polyadenylate-binding protein)
- pos-1 (RNA-binding protein pos-1)
- rpl-13A (Large ribosomal subunit protein uL13)
- cfim-1 (Cleavage and polyadenylation specificity factor subunit 5)
- asd-1 (RRM domain-containing protein)
- erfa-1 (Eukaryotic peptide chain release factor subunit 1)
- ccch-2 (C3H1-type domain-containing protein)
- smg-4 (UPF3 domain-containing protein)
- rnp-4 (RNA-binding protein rnp-4)
- oma-1 (CCCH-type zinc finger protein oma-1)
- Y116A8C.20 (C3H1-type domain-containing protein)
- puf-8 (PUM-HD domain-containing protein)
